# notochord regression

Organism: Xenopus tropicalis
Source: Gene Ontology annotations
Aspect: biological process
Evidence codes: IMP mutant phenotype

The developmental process in which the structure of the notochord is destroyed in an embryo.

Genes annotated directly (1):
- thrb (thyroid hormone receptor, beta): acts upstream of or within, IMP (part of metamorphosis; occurs in tail) PMID:29126198

Identifier: GO:0060032
Parent terms: is a anatomical structure regression; part of notochord morphogenesis
